Gene list: Macrocephaly-developmental delay syndrome ORPHA:397612
Species: Homo sapiens
Database: Enrichr library Orphanet Augmented 2021
Set type: genes associated with a disease
Resource: http://www.orphadata.org/

Genes (101):
ACD, ADISSP, ARMC6, B3GAT3, BANF1, BAX, BCL2L12, BOP1, CCDC124, CCDC137, CCDC86, CDK5, CDPF1, CHTF18, CLPP, CPSF4, CTU2, DDX49, DOHH, EIF5A, EMC9, ERAL1, EXOSC5, FAM174C, FARSA,
FBXL6, FDX2, FKBPL, GEMIN7, GFER, GTF2H4, GTF3C5, HGH1, HSPBP1, KLHL17, KPTN, LAGE3, LSM7, MAD2L2, MCAT, MCRS1, MIIP, MLST8, MPV17L2, MRPL12, MRPL28, MRPL38, MRPL4, MRPS2, NAA10,
NAT14, NCLN, NOC4L, NPM3, NTHL1, NTMT1, NUBP2, PAFAH1B3, PAM16, PDRG1, POLD1, POP7, PRMT1, PRR22, PUSL1, RBM42, RCE1, RFXANK, RHBDD3, RNF26, RPP21, RPUSD1, RRP9, SAC3D1, SARS2,
SGTA, SIRT6, SLC33A2, SLC52A2, SLX9, SNAPC2, SNRPA, SNRPB, SSNA1, STRA13, TARBP2, TBL3, TELO2, THAP8, THOC6, TMEM161A, TRMT1, TRMT61A, URM1, WDR18, WRAP53, ZNF408, ZNF581, ZNF668, ZNHIT2,
ZNRD2
